Organism: Homo sapiens
Source: miEAA, NPInter mature

microRNAs (101):
hsa-miR-100-5p, hsa-miR-106a-3p, hsa-miR-106b-3p, hsa-miR-1184, hsa-miR-1204, hsa-miR-1225-3p, hsa-miR-1228-3p, hsa-miR-1250-5p, hsa-miR-1255a, hsa-miR-1255b-5p, hsa-miR-1265, hsa-miR-1322, hsa-miR-149-3p, hsa-miR-15a-3p, hsa-miR-15b-3p, hsa-miR-16-1-3p, hsa-miR-17-3p, hsa-miR-181b-3p, hsa-miR-185-3p, hsa-miR-188-3p, hsa-miR-195-3p, hsa-miR-196b-3p, hsa-miR-19a-3p, hsa-miR-19b-1-5p, hsa-miR-200b-3p,
hsa-miR-200c-3p, hsa-miR-20a-3p, hsa-miR-20b-3p, hsa-miR-218-1-3p, hsa-miR-27b-3p, hsa-miR-2861, hsa-miR-296-3p, hsa-miR-29a-3p, hsa-miR-29b-2-5p, hsa-miR-29c-3p, hsa-miR-3065-3p, hsa-miR-30a-3p, hsa-miR-30b-3p, hsa-miR-30c-1-3p, hsa-miR-30d-3p, hsa-miR-30e-3p, hsa-miR-3127-5p, hsa-miR-3153, hsa-miR-3154, hsa-miR-3166, hsa-miR-3173-3p, hsa-miR-3179, hsa-miR-3202, hsa-miR-339-5p, hsa-miR-361-3p,
hsa-miR-370-3p, hsa-miR-371a-3p, hsa-miR-379-3p, hsa-miR-411-3p, hsa-miR-424-3p, hsa-miR-4270, hsa-miR-4271, hsa-miR-429, hsa-miR-4290, hsa-miR-4306, hsa-miR-4458, hsa-miR-4500, hsa-miR-455-3p, hsa-miR-4644, hsa-miR-497-3p, hsa-miR-501-3p, hsa-miR-509-3-5p, hsa-miR-509-3p, hsa-miR-513a-3p, hsa-miR-519a-3p, hsa-miR-519b-3p, hsa-miR-519c-3p, hsa-miR-519d-3p, hsa-miR-520g-3p, hsa-miR-520h,
hsa-miR-526b-3p, hsa-miR-548a-5p, hsa-miR-548b-3p, hsa-miR-548c-3p, hsa-miR-548d-3p, hsa-miR-548h-5p, hsa-miR-548i, hsa-miR-548j-5p, hsa-miR-548k, hsa-miR-548l, hsa-miR-548n, hsa-miR-548p, hsa-miR-548w, hsa-miR-556-3p, hsa-miR-559, hsa-miR-562, hsa-miR-600, hsa-miR-615-3p, hsa-miR-625-3p, hsa-miR-637, hsa-miR-662, hsa-miR-6838-5p, hsa-miR-744-3p, hsa-miR-802, hsa-miR-93-3p,
hsa-miR-936

microRNA set: NRBP1
